# SP3 (Sp3 transcription factor)

Organism: Homo sapiens
Source: ChEA3 tissue library, brain
Content: genes co-expressed with the factor in samples of this tissue

Co-expressed genes (300):
CTNNB1, XPO1, MIB1, EIF4G2, TNPO1, CTNND1, TMED7, PTAR1, EIF4B, RPS3A, CANX, SESN3, MEX3C, ZMYM2, EXOC5, USP9X, FAT1, NOTCH2, CEP170, TM9SF3, IPO7, PGAP1, CPD, DDX3X, POLR2B,
TOP2B, MEST, SUB1, CAND1, ARL5B, GNB4, SF3B1, SCYL2, PLCG2, MATR3, AFF4, ROBO1, STT3A, TMEM64, RFX3, PTPRG, CLIC4, BIRC6, LIFR, SUCO, RPL39, SEC23A, ITGAV, DDX17, NUP205,
TWF1, DDX6, ACTR3, IGSF3, SLC38A2, DHX15, CCNG1, HSPA13, HMGCS1, GJA1, MED13, LRATD2, AHCTF1, EEF1G, H4C14, YWHAZ, ELMOD2, CD164, PIKFYVE, TNKS2, G3BP1, RLIM, ERLIN2, YWHAQ, NUFIP2,
ATAD1, EIF4E, NRAS, RACGAP1, EIF3E, CSNK1A1, LAPTM4A, BNIP3L, SEPTIN2, BMPR1A, SCARB2, BZW1, CALU, ADAM9, TAOK1, TMEM47, SMCHD1, ARHGAP5, ALG10B, H3C8, CORO1C, STT3B, CGGBP1, ZC3H12C, PANK3,
ARHGAP12, TEAD1, OGT, PCMTD2, ATM, GDI2, NNT, GTF2IP4, H2BC5, H2BC8, FSTL1, ATP13A3, FBXO30, SPTLC1, NEMP1, H2BC12, QKI, KIF5B, PELI2, GNAI3, MORF4L2, SACS, H3C7, SCAF8, NONO,
ZFYVE16, RPL7, SOX9, H3C13, H4C8, TCF12, XPOT, STAG2, ANKRD50, TMPO, MIOS, ADAM10, ZNF292, IQGAP1, SEMA6A, FRYL, LRP6, H2AC6, ZDBF2, H2BC18, SMAD4, HNRNPL, FNDC3A, PLXDC2, H3C1,
PAPOLA, RBM12, HIPK3, UBA6, GPBP1, CSDE1, PUM2, GPC6, MCFD2, CAPZA2, LAMC1, DNAJC10, HECTD1, FLNA, MIR9-1HG, BTAF1, ZBTB10, H3C10, CHD9, AGPS, KDM6A, DOCK7, H2BC11, ERBIN, KDM2B,
FZD3, TMEM167A, RIC1, XPR1, UBR5, GUSBP9, HEG1, EMC1, RO60, COPB1, SEL1L, TRIP12, TMBIM6, FEM1B, HAPSTR1, H3C2, H4C2, H3C6, H2AC8, EDNRB, P4HA1, ZNF532, AGO4, CAP1, SNX13,
PRKD3, SLC39A10, CPNE3, ADAM17, LCORL, GFPT1, MIER3, YTHDF3, ZNF638, H2BC21, NUP98, RNF38, PKD2, TASOR, PTPRS, CKAP5, TMEM123, WDFY1, SDC2, ZKSCAN8, CMTM6, KDM3B, DENND4C, CTNNA1, OSBPL8,
SLC16A1, PTBP3, IVNS1ABP, ZNF217, OGA, ZNF518A, SMIM30, ATF2, RSPRY1, ARL5A, HIF1A, FOCAD, USO1, RIF1, PPP6R3, H2BC17, COL4A5, PPP1CC, ZYG11B, ANKRD28, MAGT1, PRKCI, PDGFC, EDEM3, AP1G1,
SET, KIRREL1, UBE2H, CDK6, MAPK8, HNRNPK, RANBP2, TMEM106B, UBE3A, FNBP1L, RIMKLB, MAP3K2, PHIP, ACLY, PTK7, CCDC14, TCF4, DLG5, ZNF22, IBTK, JMJD1C, UHRF2, TRIB2, TENM3, GREB1L,
KLHL24, ACOX1, RC3H2, UBE2D3, PCMTD1, EIF4EBP2, BPNT2, TIA1, DCHS1, VCAN, GNA13, PPIP5K2, H2BC7, PRKDC, MCL1, RBM15, ZNF644, LTBP1, H3C11, SP1, LAMB1, H4C4, COPS2, CNOT1, CBX5
